GO term: neuron projection arborization
Species: Mus musculus
Database: Gene Ontology annotations
Description: The process in which the anatomical structures of a neuron projection are generated and organized into branches. A neuron projection is any process extending from a neural cell, such as axons or dendrites.
Identifier: GO:0140058
Synonyms: neurite arborization; neurite branching; neuron projection branching
Parent terms: is a neuron projection morphogenesis
Child terms with annotated genes: dendrite arborization (17); axon arborization (1)
Aspect: biological process
Evidence codes: IEA electronic annotation; IMP mutant phenotype; ISO sequence orthology

Genes annotated directly (9):
- Rock1 (Rho-associated coiled-coil containing protein kinase 1): involved in, IEA; ISO
- Nlgn1 (neuroligin 1): involved in, ISO
- Cpe (carboxypeptidase E): involved in, ISO
- Tuba1a (tubulin, alpha 1A): involved in, IMP PMID:28687665
- Lrp2 (low density lipoprotein receptor-related protein 2): involved in, IMP PMID:20637285
- Vps13a (vacuolar protein sorting 13A): acts upstream of or within, IMP PMID:37714309
- Pak6 (p21 (RAC1) activated kinase 6): acts upstream of or within, IMP (occurs in interneuron; occurs in medial preoptic area) PMID:29117290
- Bcl7a (B cell CLL/lymphoma 7A): acts upstream of or within, IMP PMID:29213114
- Lrrk2 (leucine-rich repeat kinase 2): involved in, ISO; IEA

Further genes annotated to more specific terms (18):
Afdn, Atg16l1, Atg7, Cc2d1a, Chrna7, Cntnap2, Dock4, Grip1, Igf2bp1, Nrp1, Phactr1, Ptn, Sema3a, Ssna1, Sult4a1, Taok2, Tpbg, Zfp365
